Organism: Drosophila melanogaster
Source: TargetScan Fly 7.2
Method: predicted from conserved seed matches in 3' UTRs; 8mer sites are usually the strongest, then 7mer-m8 and 7mer-A1

Predicted targets whose best site is 7mer-a1 (56):
CG18011, Osi15, Optix, Glut4EF, CG42323, Epac, Khc-73, CG31522, Nulp1, CG4612, InR, Rh7, CG42541, Sap47, larp, nAChRalpha1, mirr, Pli, CG2321, mub, Mur2B, CG15312, Hs3st-B, ChAT, CG42354,
dpr8, Tbh, mbf1, ssx, sm, fusl, CG15431, Trf2, CG42450, DopEcR, Pbgs, fipi, CG17816, smog, CG17841, Rb97D, CG12912, orb, Pka-R2, atos, CCKLR-17D1, Pak3, Hsepi, mthl14, CG46321,
ifc, sca, beat-Ic, CG13743, fs(1)K10, kairos

Predicted targets whose best site is 7mer-m8 (24):
tyf, NaCP60E, CG31948, hth, Atg13, CG32815, CG31323, Con, Arfip, cue, CG8915, Pka-C1, CG8814, CG12851, Scamp, CG8910, kek6, CG15099, CG13739, chn, slo, Madm, Ten-a, CG13954

Predicted targets whose best site is 8mer (16):
CG11030 CG31191 CG33090 CG42260 CG42747 CG4511 CG45263 CG7029 dome dtn flw Gdh Set8 Sfxn1-3 unc-104 unc-4

microRNA family: miR-993-3p
